regulation of L-glutamate import across plasma membrane (GO:0002036)
Mus musculus, miEAA, GO Annotations indirect mature

microRNAs (2):
mmu-miR-340-5p, mmu-miR-26a-5p
